Organism: Aspergillus nidulans FGSC A4
Source: Gene Ontology annotations
Aspect: molecular function
Evidence codes: IEA electronic annotation

Genes annotated directly (2):
- ANIA_07060 (uncharacterized protein): enables, IEA
- ANIA_08435 (uncharacterized protein): enables, IEA

GO term: tyrosinase activity
Catalysis of the reaction: L-tyrosine + O2 = L-DOPAquinone + H2O. This reaction can use both monophenols (such as tyrosine) and catechols (o-diphenols) as substrates.
Identifier: GO:0004503
Synonyms: L-tyrosine monooxygenase activity; monophenol monooxygenase activity; monophenol oxygenase
Parent terms: is a oxidoreductase activity, acting on paired donors, with incorporation or reduction of molecular oxygen, another compound as one donor, and incorporation of one atom of oxygen
